Organism: Rattus norvegicus
Source: Gene Ontology annotations
Aspect: biological process
Evidence codes: IEA electronic annotation; ISO sequence orthology

Genes annotated directly (4):
- Cxcr4 (C-X-C motif chemokine receptor 4): involved in, ISO
- Tgfbr1 (transforming growth factor, beta receptor 1): involved in, ISO
- Cxcl12 (C-X-C motif chemokine ligand 12): involved in, ISO
- Tgfb1 (transforming growth factor, beta 1): involved in, IEA; ISO

Further genes annotated to more specific terms (215):
AABR07054614.1, Abl1, Acvrl1, Adam12, Add1, Adm, Adm2, Aggf1, Ago2, Agtr1a, Akt3, Angpt2, Angpt4, Angptl3, Anxa3, Aplnr, Aqp1, Bmper, Brca1, Btg1, C3, C3ar1, C5, C5ar1, C6,
Camp, Ccbe1, Ccl11, Ccl24, Ccl5, Ccn1, Ccr3, Cd34, Cd40, Cdh5, Cela1, Chi3l1, Chrna7, Clic3, Cma1, Ctnnb1, Cx3cl1, Cx3cr1, Cxcr2, Cxcr3, Cybb, Cyp1b1, Cysltr1, Cysltr2, Ddah1,
Dll1, Dsg2, Ecm1, Emc10, Emilin1, Emilin2, Emp2, Eng, Epha1, Erap1, Ereg, Ets1, F3, Fgf1, Fgf18, Fgf2, Flt1, Foxc2, Fut1, Gab1, Gata2, Gata4, Gata6, Gdf2, Ghrl,
Ghsr, Grem1, Grn, Hgf, Hif1a, Hipk2, Hk2, Hmga2, Hmgb1, Hmox1, Hpse, Hspa4, Hspb1, Hspb6, Hyal1, Igf2, Il10, Il1a, Il1b, Isl1, Itga5, Itgax, Itgb1, Itgb2, Itgb3,
Itgb8, Jak1, Jcad, Jmjd8, Jup, Kdr, Klf4, Lgals3, Lrg1, Mdk, Mir1, Mir107, Mir1224, Mir125a, Mir126a, Mir126b, Mir130a, Mir132, Mir143, Mir181b1, Mir181b2, Mir199a2, Mir1a-1, Mir20a, Mir21,
Mir210, Mir23a, Mir23b, Mir24-1, Mir24-2, Mir27a, Mir27b, Mir29a, Mir30a, Mir30b, Mir31, Mir378, Mir451a, Mir92a1, Mir92a2, Mir99b, Mirlet7b, Mirlet7g, Mmp9, Mtdh, Mydgf, Nfe2l2, Ninj1, Nodal, Nos3,
Notch4, Nr2e1, Nras, Nrp1, Ntrk1, Pak4, Pdcd6, Pdcl3, Pdpk1, Pgf, Pik3cd, Pik3r6, Pkm, Plcg1, Prkca, Prkcb, Prkd1, Prkd2, Ptgis, Ptk2b, Pxn, Ramp2, Rapgef3, Rhob, Rras,
Rtn4, Runx1, S100a1, Sash1, Sema5a, Serpine1, Sfrp2, Shh, Sirt1, Sirt6, Slc39a12, Smad1, Smoc2, Sp1, Sphk1, Stat3, Stim1, Tbxa2r, Tek, Tert, Tgfbr2, Tgm2, Thbs1, Tjp1, Tlr3,
Tnfrsf1a, Tnn, Uts2, Uts2r, Vash2, Vegfa, Vegfb, Vegfc, Vegfd, Wars2, Wnk1, Wnt5a, Xbp1, Zc3h12a, Zg16b

GO term: positive regulation of vasculature development
Any process that activates or increases the frequency, rate or extent of vasculature development.
Identifier: GO:1904018
Synonyms: up regulation of vasculature development; up-regulation of vasculature development; upregulation of vasculature development
Parent terms: is a positive regulation of developmental process; is a positive regulation of multicellular organismal process; is a regulation of vasculature development
Regulates: positively regulates vasculature development
Child terms with annotated genes: positive regulation of angiogenesis (216)
